# GO0006855 drug transmembrane transport

Organism: Homo sapiens
Source: miEAA, miRWalk GO mature

microRNAs (17):
hsa-miR-10a-5p, hsa-miR-124-3p, hsa-miR-148b-3p, hsa-miR-192-5p, hsa-miR-218-5p, hsa-miR-26b-5p, hsa-miR-296-5p, hsa-miR-324-3p, hsa-mir-328, hsa-miR-328-3p, hsa-miR-335-5p, hsa-miR-451a, hsa-miR-519c-3p, hsa-miR-520h, hsa-miR-615-3p, hsa-miR-9-5p, hsa-miR-92a-3p
